# VicR iModulon

Organism: Streptococcus pyogenes
Source: iModulonDB, dataset modulome
Method: independent component analysis of an RNA expression compendium
Expression variance explained: 2.35%

Member genes:
- yhhS (SP5448_01675): multidrug MFS transporter [Function unknown]
- SP5448_03730: hypothetical protein [Function unknown]
- ptsD (SP5448_05660): PTS mannnose transporter subunit IID [Carbohydrate transport and metabolism]
- ptsC (SP5448_05665): PTS mannnose transporter subunit IIC [Carbohydrate transport and metabolism]
- ptsB (SP5448_05670): PTS sorbose transporter subunit IIB [Carbohydrate transport and metabolism]
- SP5448_05675: PTS mannnose transporter subunit IIA [Carbohydrate transport and metabolism]

Regulator: VicR
Category: Uncharacterized
Overlap with the known regulon: precision 67%, recall 21%
